Set: NCOR1 human tf ARCHS4 coexpression
Species: Homo sapiens
Database: Enrichr library ARCHS4 TFs Coexp
Set type: genes whose expression correlates most with the named gene across public RNA-seq samples
Resource: http://amp.pharm.mssm.edu/archs4

Genes (299):
AAK1, ABCA9, AC005086.2, AC009963.3, AC024560.3, ACOT11, ADAM32, ADAMTSL3, AFF1, AFG2A, AGO3, AKAP13, AKAP9, ALMS1, AMT, ANAPC1, ANK3, ANKRD17, ANKRD36BP2, ANKRD44, AP000347.2, AP000769.1, APOL4, ARFGEF1, ARHGAP32,
ARHGEF12, ARID1A, ARID1B, ARIH1, ARL17A, ASB3, ASH1L, ASTN2, ATAD2B, ATG2B, ATM, ATP10B, ATP9B, ATXN3, ATXN7, B4GALNT2, BAZ2B, BDP1, BIRC6, BLOC1S6, BLTP1, BOD1L1, BPTF, BRWD1, C2CD3,
CA5A, CAPN11, CCDC125, CCDC144A, CDK12, CEP350, CFAP69, CFLAR, CHD2, CHST12, CLASP1, CLN5, CNKSR3, CPLANE1, CREBBP, CYB5R4, CYB5R5, CYP3A5, CYSLTR1, DDHD1, DDX17, DENND4C, DICER1, DMAC2L, DMXL1,
DOCK8, DOP1B, DPY19L2P2, DYNC1H1, EDRF1, ELK4, ENOSF1, EP300, EPC1, ERC1, ERCC4, ERVW-1, FAM228B, FAM241A, FBXL20, FOXP1, FRK, FRYL, FSIP2, FTO, GAB3, GADL1, GOLGA2P5, GOLGB1, GTF2I,
HECTD4, HELB, HELZ, HERC1, HERC2, HINFP, HNRNPA1P54, HOOK3, HUWE1, INPP5B, INTU, ITPR2, KANSL1, KAT6A, KCNB1, KIAA1328, KIF2A, KIR3DX1, KMT2A, KMT2C, KMT2D, KMT2E, LATS1, LNPEP, LPP,
LRBA, LRIG2, LRRC37A2, LRRC37A4P, MACF1, MAP3K5, MAPKAPK5, MBD5, MBNL1, MBOAT2, MDM4, MECP2, MED13, MED13L, METTL21A, MGA, MIPOL1, MORC4, MPV17L, MSI2, MTRFR, MTRNR2L1, MTRNR2L12, MTRNR2L6, MTRNR2L8,
MYCBP2, MYO9A, NBPF1, NCOA2, NEDD4, NFAT5, NIPBL, NOL4L, NOPCHAP1, NOTCH2NLA, NOVA2, NPIPB5, NR2C2, NR3C2, NSD1, NSD3, NUMA1, ODF2L, OGT, PARP15, PBRM1, PCNT, PCNX1, PCSK7, PDE12,
PDPK2P, PEAK1, PEX26, PHACTR4, PHC3, PHF3, PHIP, PIGH, POGLUT1, POLR2J3, POU2F1, PRRC2C, PUS7L, RABGAP1L, RAD54L2, RALGAPA1, RALGAPA2, RASEF, RBM33, RBM39, REV3L, RNF169, RP11-1023L17.1, RP11-10O17.1, RP11-124L9.2,
RP11-252A24.2, RP11-274B21.1, RP11-292B8.2, RP11-307A17.2, RP11-369K16.1, RP11-798K23.5, RPAP2, RREB1, SBF2, SCAF11, SETD2, SETX, SFT2D2, SHPRH, SLC60A2, SLFN12L, SMARCC2, SMG1, SMG1P1, SMG1P3, SON, SPECC1, SPEN, SPG11, SPP2,
SRCAP, SRRM2, STAG3L3, STARD9, STK33, SULT1B1, SYNE1, SYNE2, SYNRG, SZT2, TAF1, TAOK1, TBC1D8B, TET2, TFDP2, TIGD1, TMEM14EP, TMEM212, TNRC6B, TPR, TRIP12, TRRAP, TTC28, TTC7B, TUT4,
TUT7, UBN2, UBR4, UBR5, UGGT1, UNC80, USF3, USP24, USP34, USP8, UTRN, VPS13A, VPS13C, VPS13D, WASH5P, WDFY3, WDPCP, WHAMMP3, WNK1, WTIP, XRN1, YIPF4, YLPM1, ZBED6, ZBTB25,
ZBTB37, ZBTB8A, ZC3H11D, ZC3H6, ZC3HAV1, ZDHHC14, ZFYVE26, ZNF154, ZNF26, ZNF280D, ZNF37A, ZNF37BP, ZNF407, ZNF445, ZNF462, ZNF506, ZNF562, ZNF563, ZNF587, ZNF609, ZNF621, ZNF652, ZNF891, ZZEF1
